Organism: Mus musculus
Source: MSigDB 2026.2.Mm, GO biological process

Members (81):
- Ascl1 (achaete-scute family bHLH transcription factor 1)
- Atoh1 (atonal bHLH transcription factor 1)
- Atoh7 (atonal bHLH transcription factor 7)
- Bcl11b (B cell leukemia/lymphoma 11B)
- Bmp4 (bone morphogenetic protein 4)
- Casz1 (castor zinc finger 1)
- Cdc42 (cell division cycle 42)
- Chrd (chordin)
- Dbx1 (developing brain homeobox 1)
- Dll1 (delta like canonical Notch ligand 1)
- Dll4 (delta like canonical Notch ligand 4)
- Dlx1 (distal-less homeobox 1)
- Dlx2 (distal-less homeobox 2)
- Dmrt3 (doublesex and mab-3 related transcription factor 3)
- Dmrta2 (doublesex and mab-3 related transcription factor like family A2)
- Ehmt2 (euchromatic histone lysine N-methyltransferase 2)
- Epop (elongin BC and polycomb repressive complex 2 associated protein)
- Esrp1 (epithelial splicing regulatory protein 1)
- Eya1 (EYA transcriptional coactivator and phosphatase 1)
- Fev (FEV transcription factor, ETS family member)
- Fezf2 (Fez family zinc finger 2)
- Foxa1 (forkhead box A1)
- Foxa2 (forkhead box A2)
- Foxg1 (forkhead box G1)
- Foxn4 (forkhead box N4)
- Gata2 (GATA binding protein 2)
- Gbx1 (gastrulation brain homeobox 1)
- Gli2 (GLI-Kruppel family member GLI2)
- Gli3 (GLI-Kruppel family member GLI3)
- Gsx1 (GS homeobox 1)
- Gsx2 (GS homeobox 2)
- Hoxc10 (homeobox C10)
- Hoxd10 (homeobox D10)
- Id2 (inhibitor of DNA binding 2)
- Ihh (Indian hedgehog)
- Isl1 (ISL1 transcription factor, LIM/homeodomain)
- Isl2 (insulin related protein 2 (islet 2))
- Jag2 (jagged 2)
- Lbx1 (ladybird homeobox 1)
- Lhx3 (LIM homeobox protein 3)
- Lhx6 (LIM homeobox protein 6)
- Lmo4 (LIM domain only 4)
- Mnx1 (motor neuron and pancreas homeobox 1)
- Myt1l (myelin transcription factor 1-like)
- Nfia (nuclear factor I/A)
- Nfib (nuclear factor I/B)
- Nfix (nuclear factor I/X)
- Nkx2-1 (NK2 homeobox 1)
- Nkx2-2 (NK2 homeobox 2)
- Notch1 (notch 1)
- Notch3 (notch 3)
- Nrg1 (neuregulin 1)
- Ntrk3 (neurotrophic tyrosine kinase, receptor, type 3)
- Olig1 (oligodendrocyte transcription factor 1)
- Olig2 (oligodendrocyte transcription factor 2)
- Olig3 (oligodendrocyte transcription factor 3)
- Otx2 (orthodenticle homeobox 2)
- Pax3 (paired box 3)
- Pax6 (paired box 6)
- Pax7 (paired box 7)
- Pou3f2 (POU domain, class 3, transcription factor 2)
- Pou4f1 (POU domain, class 4, transcription factor 1)
- Prdm12 (PR domain containing 12)
- Prrx1 (paired related homeobox 1)
- Ptf1a (pancreas specific transcription factor, 1a)
- Rbpj (recombination signal binding protein for immunoglobulin kappa J region)
- Runx1 (runt related transcription factor 1)
- Sertm2 (serine rich and transmembrane domain containing 2)
- Shh (sonic hedgehog signaling molecule)
- Six1 (sine oculis-related homeobox 1)
- Smad4 (SMAD family member 4)
- Sox1 (SRY (sex determining region Y)-box 1)
- Sox2 (SRY (sex determining region Y)-box 2)
- Tbr1 (T-box brain transcription factor 1)
- Tfap2c (transcription factor AP-2, gamma)
- Tgfb2 (transforming growth factor, beta 2)
- Tgfbr1 (transforming growth factor, beta receptor I)
- Tlx3 (T cell leukemia, homeobox 3)
- Tunar (Tcl1 upstream neural differentiation associated RNA)
- Wnt1 (WNT family member 1)
- Zfp521 (zinc finger protein 521)

Gene list: GOBP_NEURON_FATE_COMMITMENT
neuron fate commitment
Exact source: GO:0048663
